Organism: Homo sapiens
Source: Harmonizome dataset CTD Gene-Chemical Interactions
Set type: chemical
Association: gene-chemical associations by manual literature curation
Measurement: association by literature curation

Genes (12):
CASP3, GNAQ, JUN, AKT1, RPS6KB1, CASP7, BCL2L11, MAPK1, GNA11, MAPK3, MYC, RB1

Set: trametinib
A pyridopyrimidine that is used (as its dimethyl sulfoxide addition compound) for the treatment of patients with unresectable or metastatic melanoma with BRAF V600E or V600K mutations, and who have not received prior BRAF inhibitor treatment. (Chemical Entities of Biological Interest Ontology, CHEBI_75998)
Link: http://ctdbase.org/detail.go?type=chem&acc=C560077
